# positive regulation of lung alveolus development

Organism: Sus scrofa
Source: Gene Ontology annotations
Aspect: biological process
Evidence codes: ISS sequence or structural similarity

Any process that activates or increases the frequency, rate or extent of lung alveolus development.

Genes annotated directly (1):
- WFDC2 (WAP four-disulfide core domain 2): involved in, ISS

Identifier: GO:1904655
Synonyms: positive regulation of alveolarization; positive regulation of alveologenesis; up regulation of alveolarization; up regulation of alveologenesis; up regulation of lung alveolus development; up-regulation of alveolarization
Parent terms: is a positive regulation of developmental process; is a positive regulation of multicellular organismal process; is a regulation of lung alveolus development
Regulates: positively regulates lung alveolus development
